Compound: Sisomicin sulfate
Species: Homo sapiens
Database: DSigDB
Evidence: text mining of abstracts

Genes named with it (1):
- EBAG9 (estrogen receptor binding site associated antigen 9): PMID 20015327, 20579953, 20372814, 20079734, 20079734, 20214821
